# WAY-298767

Organism: Homo sapiens
Source: Probes & Drugs

Targets (8):
- HPGD (15-hydroxyprostaglandin dehydrogenase): biochemical pActivity 4.75
- HSD17B10 (hydroxysteroid 17-beta dehydrogenase 10): biochemical pActivity 5.05
- KDM4E (lysine demethylase 4E): biochemical pActivity 5.3
- NPC1 (NPC intracellular cholesterol transporter 1): biochemical pActivity 5.8
- RAB9A (RAB9A, member RAS oncogene family): biochemical pActivity 5.8
- RORC (RAR related orphan receptor C): biochemical pActivity 4.45
- SMN1 (survival of motor neuron 1, telomeric): biochemical pActivity 5.2
- TSHR (thyroid stimulating hormone receptor): biochemical pActivity 4.6
